Gene list: STX5
Species: Homo sapiens
Database: Enrichr library huMAP
Set type: proteins that physically interact with the named protein or belong to its complex
Resource: http://proteincomplexes.org/

Genes (9):
- STX7 (syntaxin 7)
- SEC22B (SEC22 homolog B, vesicle trafficking protein)
- VAMP8 (vesicle associated membrane protein 8)
- STX8 (syntaxin 8)
- STX10 (syntaxin 10)
- GOSR2 (golgi SNAP receptor complex member 2)
- VTI1A (vesicle transport through interaction with t-SNAREs 1A)
- GOSR1 (golgi SNAP receptor complex member 1)
- STX6 (syntaxin 6)
